Organism: Saccharomyces cerevisiae S288C
Source: Gene Ontology annotations
Aspect: molecular function
Evidence codes: IBA biological aspect of ancestor; IMP mutant phenotype

Genes annotated directly (1):
- ATG7 (Atg7p): enables, IMP PMID:11100732; IBA

GO term: Atg8 activating enzyme activity
Catalysis of the activation of the small ubiquitin-related modifier APG8, through the formation of an ATP-dependent high-energy thiolester bond.
Identifier: GO:0019779
Synonyms: APG7
Parent terms: is a ubiquitin-like modifier activating enzyme activity
